# EPHB2 (EPH receptor B2)

Organism: Homo sapiens
Source: KEA3, Cheng.PPI library
Content: binding partners compiled by Cheng and colleagues

Interacting proteins (36):
ABL1, ABL2, ACP1, AFDN, AQP1, ARHGEF6, EFNA5, EFNB1, EFNB2, ERF, FOS, GRB2, GRIN1, GRIN2B, ITSN1, KALRN, KSR1, MAPK14, MMP2, MMP9, NCK1, NUP153, PICK1, PTK2, PTP4A2,
RASA1, RBL1, RRAS, RYK, SDC2, SDCBP, SH2D3C, SRC, SYNJ1, VAV2, VEGFA
